# ZNF620

Organism: Homo sapiens
Source: miEAA, miRTarBase mature

microRNAs (57):
hsa-miR-548am-3p, hsa-miR-4295, hsa-miR-3912-5p, hsa-miR-548aq-3p, hsa-miR-130b-3p, hsa-miR-4671-3p, hsa-miR-2052, hsa-miR-3666, hsa-miR-16-5p, hsa-miR-4328, hsa-miR-1251-3p, hsa-miR-2054, hsa-miR-6840-3p, hsa-miR-548aj-3p, hsa-miR-646, hsa-miR-5683, hsa-miR-130a-3p, hsa-miR-15b-5p, hsa-miR-548ah-3p, hsa-miR-301a-3p, hsa-miR-6851-5p, hsa-miR-548x-3p, hsa-miR-4662a-5p, hsa-miR-503-5p, hsa-miR-454-3p,
hsa-miR-424-5p, hsa-miR-143-5p, hsa-miR-3689d, hsa-miR-510-3p, hsa-miR-1304-5p, hsa-miR-4289, hsa-miR-494-3p, hsa-miR-15a-5p, hsa-miR-548j-3p, hsa-miR-4524a-5p, hsa-miR-548ae-3p, hsa-miR-301b-3p, hsa-miR-580-3p, hsa-miR-6080, hsa-miR-548an, hsa-miR-4726-3p, hsa-miR-370-5p, hsa-miR-195-5p, hsa-miR-3614-5p, hsa-miR-1915-3p, hsa-miR-7844-5p, hsa-miR-6838-5p, hsa-miR-4496, hsa-miR-4524b-5p, hsa-miR-19a-5p,
hsa-miR-497-5p, hsa-miR-665, hsa-miR-6500-3p, hsa-miR-4733-5p, hsa-miR-19b-2-5p, hsa-miR-6764-5p, hsa-miR-19b-1-5p
